Organism: Sus scrofa
Source: Gene Ontology annotations
Aspect: molecular function
Evidence codes: IBA biological aspect of ancestor; IEA electronic annotation; ISS sequence or structural similarity

Genes annotated directly (1):
- PPIA (peptidylprolyl isomerase A): enables, IEA; ISS

Genes annotated directly: enables, IEA; IBA (19):
- FKBP1A (FKBP prolyl isomerase 1A)
- A0A287AH51
- NKTR (natural killer cell triggering receptor)
- FKBP9 (FKBP prolyl isomerase 9)
- PPID (peptidylprolyl isomerase D)
- A0A4X1VV07
- PPWD1 (peptidylprolyl isomerase domain and WD repeat containing 1)
- PPIL1 (peptidylprolyl isomerase like 1)
- FKBP1B (FKBP prolyl isomerase 1B)
- A0A287A343
- PPIF (peptidylprolyl isomerase F)
- PPIL3 (peptidylprolyl isomerase like 3)
- FKBP2 (FKBP prolyl isomerase 2)
- PPIC (peptidylprolyl isomerase C)
- PTPA (protein phosphatase 2 phosphatase activator)
- PPIG (peptidylprolyl isomerase G)
- FKBP4 (FKBP prolyl isomerase 4)
- PPIB (peptidylprolyl isomerase B)
- PPIH (peptidylprolyl isomerase H)

Genes annotated directly: enables, IEA (19):
- AIP (aryl hydrocarbon receptor interacting protein)
- AIPL1 (aryl hydrocarbon receptor interacting protein like 1)
- CWC27 (CWC27 spliceosome associated cyclophilin)
- FKBP10 (FKBP prolyl isomerase 10)
- FKBP11 (FKBP prolyl isomerase 11)
- FKBP14 (FKBP prolyl isomerase 14)
- FKBP15 (FKBP prolyl isomerase family member 15)
- FKBP3 (FKBP prolyl isomerase 3)
- FKBP5 (FKBP prolyl isomerase 5)
- FKBP6 (FKBP prolyl isomerase family member 6 (inactive))
- FKBP7 (FKBP prolyl isomerase 7)
- FKBP8 (FKBP prolyl isomerase 8)
- PIN1 (peptidylprolyl cis/trans isomerase, NIMA-interacting 1)
- PIN4 (peptidylprolyl cis/trans isomerase, NIMA-interacting 4)
- PPIE (peptidylprolyl isomerase E)
- PPIL2 (peptidylprolyl isomerase like 2)
- PPIL4 (peptidylprolyl isomerase like 4)
- PPIL6 (peptidylprolyl isomerase like 6)
- RGPD4 (RANBP2 like and GRIP domain containing 4)

GO term: peptidyl-prolyl cis-trans isomerase activity
Catalysis of the reaction: peptidyl-proline (omega=180) = peptidyl-proline (omega=0).
Identifier: GO:0003755
Synonyms: cis-trans proline isomerase activity
Parent terms: is a cis-trans isomerase activity; is a catalytic activity, acting on a protein
